GO term: integrin alpha5-beta1 complex
Species: Macaca mulatta
Database: Gene Ontology annotations
Description: An integrin complex that comprises one alpha5 subunit and one beta1 subunit.
Identifier: GO:0034674
Synonyms: alpha5-beta1 integrin complex; VLA-5 complex
Parent terms: is a integrin complex
Aspect: cellular component
Evidence codes: IBA biological aspect of ancestor; IEA electronic annotation

Genes annotated directly (2):
- ITGB1 (integrin subunit beta 1): part of, IEA
- ITGA5 (integrin subunit alpha 5): part of, IBA; IEA
